Set: UBP8
Organism: Saccharomyces cerevisiae
Source: YeastEnrichr library PPI Hubs BioGRID 2018
Set type: interaction partners of the named gene

Genes (94):
- ACC1 (acetyl-CoA carboxylase ACC1)
- ACS2 (acetate--CoA ligase ACS2)
- ADA2 (chromatin-binding transcription regulator ADA2)
- ADH1 (alcohol dehydrogenase ADH1)
- ASF1 (nucleosome assembly factor ASF1)
- BAS1 (Bas1p)
- CAJ1 (Caj1p)
- CCR4 (CCR4-NOT core exoribonuclease subunit CCR4)
- CCT3 (chaperonin-containing T-complex subunit CCT3)
- CCT7 (chaperonin-containing T-complex subunit CCT7)
- CHD1 (chromatin-remodeling ATPase CHD1)
- CMP2 (calcineurin catalytic subunit A)
- CNA1 (calcineurin catalytic subunit A)
- CSE4 (centromeric DNA-binding histone H3-like protein CSE4)
- CSR1 (Csr1p)
- DBP2 (DEAD-box ATP-dependent RNA helicase DBP2)
- DED81 (asparagine--tRNA ligase DED81)
- DHH1 (DExD/H-box ATP-dependent RNA helicase DHH1)
- EFT1 (elongation factor 2)
- GAL80 (transcription regulator GAL80)
- GCN5 (histone acetyltransferase GCN5)
- GFA1 (glutamine--fructose-6-phosphate transaminase (isomerizing) GFA1)
- GRS1 (glycine--tRNA ligase)
- HAP2 (transcription activator HAP2)
- HFI1 (Hfi1p)
- HRK1 (putative serine/threonine protein kinase HRK1)
- HSC82 (Hsp90 family chaperone HSC82)
- HSP104 (chaperone ATPase HSP104)
- HSP60 (chaperone ATPase HSP60)
- HSP82 (Hsp90 family chaperone HSP82)
- HTA2 (histone H2A)
- HTB1 (histone H2B)
- HTB2 (histone H2B)
- ISW1 (chromatin-remodeling ATPase ISW1)
- LOC576779
- MAE1 (malate dehydrogenase (oxaloacetate-decarboxylating))
- MOT1 (DNA-binding ATPase)
- NAB2 (mRNA-binding protein NAB2)
- NEW1 (New1p)
- NGG1 (histone acetyltransferase NGG1)
- NSP1 (FG-nucleoporin NSP1)
- NUP1 (FG-nucleoporin NUP1)
- NUP116 (FG-nucleoporin NUP116)
- NUP60 (FG-nucleoporin NUP60)
- PDS1 (securin)
- PFK1 (6-phosphofructokinase subunit alpha)
- PIL1 (lipid-binding protein PIL1)
- PRS1 (ribose phosphate diphosphokinase subunit PRS1)
- RBA50 (Rba50p)
- RCK1 (putative serine/threonine protein kinase RCK1)
- RCO1 (Rco1p)
- REG1 (protein phosphatase regulator REG1)
- RPD3 (histone deacetylase RPD3)
- RPN1 (proteasome regulatory particle base subunit RPN1)
- RPN2 (proteasome regulatory particle base subunit RPN2)
- RPO21 (DNA-directed RNA polymerase II core subunit RPO21)
- RPT5 (proteasome regulatory particle base subunit RPT5)
- RRP15 (rRNA-processing protein RRP15)
- RTG2 (Rtg2p)
- RTN1 (Rtn1p)
- SEM1 (proteasome regulatory particle lid subunit SEM1)
- SGF11 (SAGA histone acetyltransferase complex subunit SGF11)
- SGF29 (Sgf29p)
- SGF73 (deubiquitination module subunit SGF73)
- SIR3 (chromatin-silencing protein SIR3)
- SNF1 (AMP-activated serine/threonine-protein kinase catalytic subunit SNF1)
- SPT10 (Spt10p)
- SPT20 (Spt20p)
- SPT21 (Spt21p)
- SPT3 (transcriptional regulator SPT3)
- SPT5 (transcription elongation factor SPT5)
- SPT7 (SAGA histone acetyltransferase complex subunit SPT7)
- SPT8 (SAGA complex subunit SPT8)
- SRP54 (RNA-binding signal recognition particle subunit SRP54)
- SUB2 (ATP-dependent RNA helicase SUB2)
- SUP35 (translation termination factor GTPase eRF3)
- SUP45 (translation termination factor eRF1)
- SUS1 (Sus1p)
- TAF10 (Taf10p)
- TAF12 (Taf12p)
- TAF5 (chromatin modification protein)
- TAF6 (TATA-binding protein-associated factor TAF6)
- TAF9 (chromatin modification protein)
- TIF1 (translation initiation factor eIF4A)
- TIF4631 (translation initiation factor eIF4G)
- TIM44 (protein translocase subunit TIM44)
- TPK3 (cAMP-dependent protein kinase catalytic subunit TPK3)
- TRA1 (histone acetyltransferase TRA1)
- TRP5 (tryptophan synthase TRP5)
- UBI4 (ubiquitin)
- UBP8 (ubiquitin-specific protease UBP8)
- URA7 (CTP synthase URA7)
- VMA1 (H(+)-transporting V1 sector ATPase subunit A)
- YEF3 (translation elongation factor EF-3)
